KEGG_MEDICUS_REFERENCE_PEROXIDATION_AND_DEGLYCOSYLATION_OF_ACYLGLUCOSYLCERAMIDE
Homo sapiens, MSigDB 2026.2.Hs, KEGG MEDICUS pathways

Pathway Definition from KEGG: Acyl-GlcCer -- ALOX12B+ALOXE3+SDR9C7,EPHX2,EPHX3+GBA1,GBA2 -> omega-OH-Cer -- TGM1 -> IVL. Peroxidation and deglycosylation of acylglucosylceramide. Pathway ID: N01929. Pathway type: Reference. Pathway class: nt06545 Cornified envelope formation.

Exact source: N01929

Members (9):
- TGM1 (transglutaminase 1)
- EPHX2 (epoxide hydrolase 2)
- SDR9C7 (short chain dehydrogenase/reductase family 9C member 7)
- GBA1 (glucosylceramidase beta 1)
- ALOXE3 (arachidonate epidermal lipoxygenase 3)
- ALOX12B (arachidonate 12-lipoxygenase, 12R type)
- IVL (involucrin)
- GBA2 (glucosylceramidase beta 2)
- EPHX3 (epoxide hydrolase 3)
